# neurotrophin TRK receptor signaling pathway

Organism: Gallus gallus
Source: Gene Ontology annotations
Aspect: biological process
Evidence codes: IBA biological aspect of ancestor; IEA electronic annotation; ISS sequence or structural similarity

The series of molecular signals initiated by neurotrophin binding to its receptor on the surface of a target cell where the receptor possesses tyrosine kinase activity, and ending with the regulation of a downstream cellular process, e.g. transcription.

Genes annotated directly (4):
- HAP1 (huntingtin associated protein 1): involved in, IBA
- ZFYVE27 (zinc finger FYVE-type containing 27): involved in, IBA; ISS
- NGF (nerve growth factor): involved in, IEA
- NTRK1 (neurotrophic receptor tyrosine kinase 1): involved in, IEA; ISS

Identifier: GO:0048011
Synonyms: tropomyosin-receptor-kinase signaling
Parent terms: is a cell surface receptor protein tyrosine kinase signaling pathway; is a neurotrophin signaling pathway
